microRNA set: ULK3
Species: Homo sapiens
Database: miEAA, miRTarBase mature

microRNAs (3):
- hsa-miR-125b-5p
- hsa-miR-154-5p
- hsa-miR-744-5p
